Organism: Drosophila melanogaster
Source: Alliance of Genome Resources disease annotations
Evidence codes: IEA electronic annotation

Associated genes (1):
- Scgalpha (Sarcoglycan alpha): implicated via orthology, IEA based on SGCE (Hsa), Sgce (Mmu)

Disease: myoclonic dystonia 11
A myoclonic dystonia that is characterized by myoclonic jerks affecting mostly proximal muscles, and has material basis in autosomal dominant inheritance of heterozygous mutation in the epsilon-sarcoglycan gene (SGCE) on chromosome 7q21.
Identifier: DOID:0090034
Synonyms: dystonia 11; DYT11; SGCE-related condition; SGCE-RELATED DISORDERS
Parent terms: is a autosomal dominant disease; is a myoclonic dystonia
